mml-1 (BHLH domain-containing protein;Protein WBSCR14 homolog)
Caenorhabditis elegans, ChIP-Atlas target genes

Method: ChIP-seq peaks within 1 kb of the transcription start site, averaged over public experiments; at most 1,000 genes are listed

Genes ranked by mean peak score (287):
F39E9.14, srh-246, T13G4.4, Y51B9A.5, C26H9A.3, Y57G11C.8, frm-5.2, ZK1053.2, Y57G11C.1130, str-52, srbc-20, Y62E10A.3, rgs-8.2, rgs-8.1, C53C11.4, clec-9, K08D8.6, K08D8.1, Y1A5A.1, C36E8.6, sre-47, trf-2, Y80D4G.2, Y62H9A.7, ugt-24,
C49A9.6, C55C3.8, fmo-2, tre-2, Y23H5B.3, srx-125, srz-32, asp-19, ZK829.7, arrd-24, srv-21, Y54B9A.1, pck-2, clc-23, C04B4.6, E01G4.3, T07E3.4, Y43F4A.4, K08E7.8, unc-82, mans-3, Y41E3.13, fbxa-75, ZC262.7, irld-1,
imb-3, Y71A12B.12, F56H9.2, sdz-19, Y81B9A.2, msrp-2, F22F7.7, R07E3.4, daf-16, F57B1.6, mdl-1, bath-33, csp-2, AH10.2, Y47H10A.4, H18N23.2, Y53F4B.26, clec-47, fbxa-221, F21C10.10, gst-35, elk-2, fbxb-71, srsx-6, epg-9,
ZK1290.5, sir-2.2, tyr-5, Y106G6E.8, hsp-16.49, hsp-16.11, hsp-16.1, F44E5.4, gln-3, Y73B6A.1, C43G2.3, fkb-1, F08G12.5, nssp-40, Y73B6BL.270, snf-7, atf-4, Y37D8A.8, T04C10.11, C03E10.1, ZK816.3, F36D4.4, R03H10.4, T22B7.7, lido-17,
srh-132, srsx-7, srh-171, srh-170, unc-85, catp-1, fbxa-126, Y52D5A.2, dsl-3, F26A3.4, srv-11, F52G2.3, cpt-3, W07G4.2, T25D1.3, clc-15, Y8A9A.2, Y105E8A.21, hpo-39, F02D10.6, F44E7.4, ZK228.1, srh-291, Y39F10A.6, rif-1.2,
rsp-8, cul-3, unc-16, vps-39, fbxa-196, ceh-99, W02D3.4, W02D3.13, pod-1, lgg-2, abts-1, rhgf-3, cwf-19L2, vps-41, mca-3, Y43H11AL.1, cya-2, xpo-3, srx-115, srt-28, rpn-3, mxl-3, hsp-110, C49H3.16, C24B9.3,
R06B9.5, egas-1, sig-7, cdk-7, T22F3.12, epg-7, F01G4.6, srd-43, Y57G11C.22, gadr-4, F22G12.3, sygl-1, Y54G2A.73, sru-16, W10C6.2, F07A11.5, Y48G10A.2, acdh-1, F09E5.8, ssl-1, clec-20, clec-225, ret-1, F21H12.3, srx-67,
D2023.1, Y51F10.3, F26F2.8, Y41D4B.11, F16G10.9, B0303.7, lys-3, mec-6, clec-223, nlp-64, cacn-1, Y53F4B.7, clec-250, fshr-1, egrh-2, F30B5.11, srg-23, set-25, gmeb-1, sqv-6, ins-13, srbc-83, F59E11.2, pkc-1, F10C2.3,
nhr-70, dpf-3, athp-2, Y71F9B.1, F08G2.8, rev-3, nurf-1, dsb-2, Y37B11A.3, F26H11.4, hsp-16.41, hsp-16.2, sna-1, nsun-2, Y7A5A.24, Y39A1A.16, Y20F4.4, Y38H6C.8, F10D7.5, ifc-2, col-85, fbxa-36, T09F3.7, src-1, npp-8,
fbxb-58, afd-1, znf-236, ebp-2, C27A7.5, acs-16, egl-4, gtnt-46, pgph-3, pgph-2, gck-3, arrd-17, Y94H6A.10, VW02B12L.2, T12D8.5, Y57E12AL.2, F44E5.5, uggt-2, par-1, ttll-12, prdh-1, nlp-40, laat-1, dhs-26, aakg-1,
Y54G11A.4, C44B12.6, lsy-12, ikke-1, R107.2, erp-44.3, ebp-3, ebp-1, F23A7.3, farl-11, marc-4, gasr-8, serp-1.2, plst-1, pgs-1, K02F6.6, wee-1.3, Y53C12A.6, Y53C12A.11, Y10G11A.1, sra-12, snu-23, zipt-15, pnk-1, F33H12.1,
math-46, nkcc-1, fbxb-66, egg-5, ppm-1.A, Y82E9BR.18, Y38E10A.1, str-209, Y73B6BL.23, scc-2, arrd-2, arrd-16
